ommochrome biosynthetic process
Drosophila melanogaster, Gene Ontology annotations

The chemical reactions and pathways resulting in the formation of ommochromes, any of a large group of natural polycyclic pigments commonly found in the Arthropoda, particularly in the ommatidia of the compound eye.

Identifier: GO:0006727
Synonyms: ommochrome anabolism; ommochrome biosynthesis; ommochrome formation; ommochrome synthesis
Parent terms: is a eye pigment biosynthetic process; is a ocellus pigment biosynthetic process; is a ommochrome metabolic process
Aspect: biological process
Evidence codes: IEA electronic annotation; IMP mutant phenotype

Genes annotated directly (3):
- cd (cardinal): involved in, IMP PMID:21746852
- cn (cinnabar): involved in, IMP PMID:1909678; IMP PMID:812484
- v (vermilion): involved in, IMP PMID:1909678; IEA
